Organism: Homo sapiens
Source: Probes & Drugs

Targets (17):
- APBA1 (amyloid beta precursor protein binding family A member 1): biochemical pActivity 5.02
- PKM (pyruvate kinase M1/2): biochemical pActivity 4.55
- TGR: biochemical pActivity 4.05
- CACNA1B (calcium voltage-gated channel subunit alpha1 B): biochemical pActivity 5.02
- RAD51 (RAD51 recombinase): biochemical pActivity 5.12
- TDP1 (tyrosyl-DNA phosphodiesterase 1): biochemical pActivity 4.05
- DNAB: biochemical pActivity 4.49
- FFP: biochemical pActivity 4.25
- USP2 (ubiquitin specific peptidase 2): biochemical pActivity 4.65
- AMPC: biochemical pActivity 4.0
- MEN1 (menin 1): biochemical pActivity 4.65
- KMT2A (lysine methyltransferase 2A): biochemical pActivity 4.65
- ERVW-1 (endogenous retrovirus group W member 1, envelope): biochemical pActivity 5.01
- POLB (DNA polymerase beta): biochemical pActivity 4.5
- DUSP6 (dual specificity phosphatase 6): biochemical pActivity 4.52
- DUSP3 (dual specificity phosphatase 3): biochemical pActivity 5.38
- MCL1 (MCL1 apoptosis regulator, BCL2 family member): cellular pActivity 5.7

Compound: PD228039
